# histone H3K36me/H3K36me2 demethylase activity

Organism: Xenopus tropicalis
Source: Gene Ontology annotations
Aspect: molecular function
Evidence codes: IEA electronic annotation

Catalysis of the removal of a methyl group from a di- or a monomethyl-lysine residue at position 36 of the histone H3 protein. This is a dioxygenase reaction that is dependent on Fe(II) and 2-oxoglutarate.

Genes annotated directly: enables, IEA (4):
- kdm2a (lysine (K)-specific demethylase 2A)
- kdm2b (lysine (K)-specific demethylase 2B)
- kdm8 (lysine (K)-specific demethylase 8)
- riox1 (ribosomal oxygenase 1)

Identifier: GO:0140680
Synonyms: histone H3-di/monomethyl-lysine-36 demethylase activity
Parent terms: is a histone H3K36 demethylase activity
